Organism: Homo sapiens
Source: miEAA, miRTarBase mature

microRNAs (1):
hsa-miR-192-5p

microRNA set: TCAM1P
